manganese ion transmembrane transporter activity
Sus scrofa, Gene Ontology annotations

Enables the transfer of manganese (Mn) ions from one side of a membrane to the other.

Identifier: GO:0005384
Parent terms: is a transition metal ion transmembrane transporter activity
Child terms with annotated genes: P-type manganese transporter activity (2)
Aspect: molecular function
Evidence codes: IBA biological aspect of ancestor; IEA electronic annotation; ISS sequence or structural similarity

Genes annotated directly (3):
- SLC11A1 (solute carrier family 11 member 1): enables, IBA; IEA; ISS
- TMEM165 (transmembrane protein 165): enables, IBA
- TRPM2 (transient receptor potential cation channel subfamily M member 2): enables, IEA

Further genes annotated to more specific terms (2):
ATP2C1, ATP2C2
